adrenal cortex
Homo sapiens, Harmonizome dataset TISSUES Curated Tissue Protein Expression Evidence Scores

The outer portion of the adrenal glands that produces several steroid hormones, including cortisol and aldosterone. (BRENDA Tissue and Enzyme Source Ontology, BTO_0000045)

Set type: tissue
Association: protein-tissue associations by integrating evidence from manual literature curation
Measurement: association by literature curation

Genes (29):
AKAP7, ASB4, C11orf68, CENPU, CNNM3, FAM174A, GTF2H5, IL22RA1, KHDC4, KIF21A, KRT222, LARP6, LNPK, MAGT1, NRN1, PCP4, PHACTR4, RHBDL2, RNASEK, RPS3, SELENOK, SH3KBP1, SLC25A40, SLC7A6OS, STAR,
TBL1XR1, TERF2, TMEM132E, TTC21B
